Transcription factor: TBPL1 (TATA-box binding protein like 1)
Species: Homo sapiens
Database: ChEA3 tissue library, innate immunity
Content: genes co-expressed with the factor in samples of this tissue

Co-expressed genes (299):
TRBJ2-2P, RP11-2J18.1, ADPRM, WDCP, DUX4L17, AC004980.8, LRRC37A9P, IGKV2-29, PEBP1P3, H2BC19P, SLC22A14, IGHV2-70, RP11-577H5.1, TUBA4B, GGNBP1, RPL21P120, FAM209B, NT5C1B, FCRL3, CES1P2, PMS2P11, IGHJ3P, RP11-277P12.6, DUX4L26, RP11-254B13.4,
RP4-758J24.4, RP11-241F15.3, TUBB8P1, DYNLL1P4, RP11-347H15.3, RP11-98L12.2, TRBJ2-6, AC091813.2, OR7E21P, BUB1P1, MYCLP2, GS1-388B5.6, PRY2, PRY, TRBVA, FAM182B, PTP4A1P3, RP11-655M14.14, ASIC5, RP11-627D16.2, RFPL4AP6, ATP5MC1P3, GNAT3, PHB1P15, ADAM18,
RP11-321E2.2, RIMKLBP1, AP003068.18, AC000041.10, LCN8, RP11-730B22.1, AL008723.1, RP11-1036F1.1, IDSP1, ELAC1, TRNT1, RFPL2, RPL7P21, IGKV3D-20, BANF1P3, PLEKHG7, OR4F13P, SPDYE18, PCDHGB1, RP11-432M8.2, NAXD, FANCD2P2, SP140, RP11-52I18.1, PHB1P6,
ADAM5, RP11-432M8.5, AC009413.2, G2E3, RP11-809N15.3, LRRC18, RAE1, ASS1P1, DIABLO, PIDD1, RP11-805L22.2, WNT16, BHMT, RP11-507M3.1, RP11-428G5.7, RFPL3S, RPL7L1P10, ARL17A, PIGHP1, SLC25A32, TPI1P2, RPL13AP7, FAM209A, AGMO, AC002310.11,
APTX, RPL9P25, RP11-181C21.4, RP11-989E6.11, CWC25, ACTR10, LINC00431, ACTR5, TRMT61B, BCL10, CNTNAP5, ZNF81, PALM2AKAP2, PPIEL, CTD-2545M3.6, RP11-188C12.2, ZNF831, CTF1, ELP4, CFTR, RP3-337H4.6, PLG, RIPOR2, CPHL1P, RP11-313P13.4,
UMODL1, ZCCHC9, RP4-612C19.2, SLC22A2, MDP1, PMCHL1, P2RX5-TAX1BP3, EEF1AKMT1, IGKV3-20, UBOX5, CDH9, MTND5P2, IGKV2D-29, RP11-762H8.2, BCRP2, ZNF691, RP11-460E7.8, CLEC4M, DPF2, CDC5L, TMPRSS11B, IGHJ5, PCDHGA1, RP11-216M21.1, C1orf87,
PSMC6, ZKSCAN7, RNF25, EVPL, DGKG, LIPC, ZC3H10, CNTRL, AQP11, AP1M2, SAMD7, FAM185A, CSNK1A1P1, NKIRAS1, ZNHIT2, IGHV3-21, CTD-2623N2.3, EPHX4, SAXO2, CH17-264B6.4, AOPEP, FNBP1P1, CTD-3006G17.2, LRR1, BMS1P4,
CLEC17A, TIPIN, UBE2B, LSM5, USP28, ZNF547, SLC10A1, P2RX6, MED4, MRPL22, ZNF614, THADA, TTPA, RP13-198D9.4, CD37, PIAS4, IGHVII-28-2, LEO1, ARL14EP, RP11-270C12.3, RP11-446E24.4, CCN6, AC006335.11, SPATA2P1, DNM1P51,
AC129492.1, NUTM2B, RP11-1277A3.2, CMC2, AL138479.3, ANXA2R, PSME1, GLE1, RP1-274L7.4, LY6G5C, RP11-274B21.13, PSMB4, C1orf35, UBE3D, CASP16P, ENSAP2, IRF9, PRELID3B, ADAM28, TRBJ2-7, MED7, HOATZ, MRPL50, RERG, ARFGAP2,
NDE1P2, LINC00933, TAF1L, ACOXL, APIP, C1orf174, THOC6, MED30, MROH7-TTC4, GDF5-AS1, ZNF619, PLRG1, PIGH, TMPRSS12, AC145212.1, ABT1, PSMB6, MED10, PSMD11, B3GNT4, PSMA5, CFAP52, SNU13, PPIH, CMC4,
RP11-294O2.1, MRPL44, LRRC77P, LINC01347, RBM22, POP5, SF3A3, FKBP11, BNIPL, PSMA3, MTG1, MITD1, ZNF76, CTD-2568A17.1, FERP1, EMSY, CAMKMT, RBM4, PIGY, BPIFB1, SSX7, CDKN2AIP, ATP5F1AP10, ANGPT2, TMPRSS3,
FHIT, CCDC59, OR8B2, DUX4, GNB5, AC010287.1, SFR1, NGDN, ZNF491, HHIP, NPB, AC074019.2, RP11-231P20.6, MTCP1, ING3, GSTT4, SLIRP-OT1, ZNF235, FAM124B, FBH1, IRAK4, PSMB9, TRIM69, TEX15
